# dosage compensation variant WBPhenotype:0000718

Organism: Caenorhabditis elegans
Source: WormEnrichr library Phenotypes WormBase 2018
Set type: genes associated with a phenotype

Genes (12):
21ur-12960, capg-1, sdc-2, set-1, set-4, sdc-3, dpy-27, dpy-28, xol-1, dpy-21, C25D7.12, dpy-26
